# negative regulation of CoA-transferase activity (GO:1905919)

Organism: Homo sapiens
Source: miEAA, GO Annotations mature

microRNAs (2):
hsa-miR-27a-3p, hsa-miR-27b-3p
